Organism: Rattus norvegicus
Source: Gene Ontology annotations
Aspect: biological process
Evidence codes: IBA biological aspect of ancestor; IEA electronic annotation; ISO sequence orthology; ISS sequence or structural similarity; TAS traceable author statement

Genes annotated directly (9):
- Etnk1 (ethanolamine kinase 1): involved in, ISO
- Chka (choline kinase alpha): involved in, ISS; IBA; IEA; ISO
- Pcyt2 (phosphate cytidylyltransferase 2, ethanolamine): involved in, TAS PMID:10493918; IEA; ISS; IBA; 1 more
- Cept1 (choline/ethanolamine phosphotransferase 1): involved in, IBA; IEA; ISO
- Chkb (choline kinase beta): involved in, ISS; IBA; IEA; ISO
- Selenoi (selenoprotein I): involved in, IBA; IEA; ISO
- Alox15 (arachidonate 15-lipoxygenase): involved in, ISS; ISO
- Pisd (phosphatidylserine decarboxylase): involved in, ISS; IBA; IEA; ISO
- Etnk2 (ethanolamine kinase 2): acts upstream of or within, ISO | involved in, IBA; IEA

GO term: phosphatidylethanolamine biosynthetic process
The chemical reactions and pathways resulting in the formation of phosphatidylethanolamine, any of a class of glycerophospholipids in which a phosphatidyl group is esterified to the hydroxyl group of ethanolamine.
Identifier: GO:0006646
Synonyms: phosphatidylethanolamine anabolism; phosphatidylethanolamine biosynthesis; phosphatidylethanolamine formation; phosphatidylethanolamine synthesis
Parent terms: is a phosphatidylethanolamine metabolic process; is a glycerophospholipid biosynthetic process
